# HMG20B (high mobility group 20B)

Organism: Homo sapiens
Source: ChEA3 tissue library, fibroblast
Content: genes co-expressed with the factor in samples of this tissue

Co-expressed genes (300):
RBM42 TRABD SMARCB1 SF3A2 CCDC124 MAF1 ARL6IP4 HSF1 STUB1 RHOT2 PTOV1 UBALD1 PPP4C TMUB1 TP53I13 SNRNP70 MZT2B SLC2A4RG RAB11B HSPB1 FBXW5 TELO2 SGTA CTB-50L17.10 CEP131
MAP2K2 FASTK ADRM1 CDC37 MED16 HGS LMNA PFKL GPAA1 H1-10 SLC75A1 DRAP1 LMF2 CHMP1A FPGS CORO1B ARF5 SART1 SCYL1 EMD BSG GPS1 GNB2 NELFB CSNK1G2
GRK2 CLASRP CCDC85B TMEM259 SDF4 MFSD12 STARD3 USF2 ARHGDIA HOMER3 MRPL4 ATAD3A RNF126 PFN1 PTMS MRPS34 OGFR PRKCSH DYNC2I2 RALY INTS1 REXO1 SH3GLB2 EIF5A PPAN
OGDH GTPBP6 SNAPC2 PPP5C RAVER1 SHARPIN SCAF1 SCAND1 TSR3 ARHGEF1 CPTP LRFN4 AAMP RBCK1 MED25 MRPL12 FZR1 DAPK3 AGPAT2 SRRT CYBA SHKBP1 INO80E BOP1 COPE
DCAF15 RAD23A SLC25A39 CAPN1 EIF3G MTA1 CIZ1 TBL3 ACADVL SCRIB CNOT3 H2AX PRPF31 TSC22D4 ADAM15 ANAPC2 HSPBP1 IMPDH1 UCKL1 SGSM3 PRCC CENPT TAF6 ATP13A1 SIPA1
BTBD2 PPP1CA SAFB ARFGAP1 TRIP6 LRRC45 CHERP LMAN2 CDC34 SLC39A1 PPDPF WDR18 NUCB1 PIM3 RCC1L DOHH SORBS3 TSPAN4 NR1H2 PIN1 MCRIP1 CDC42EP1 MAD1L1 RPS15 LIG1
STK11 PUF60 RPS6KA4 TNIP2 CYC1 TYK2 TMEM115 FAAP100 PDLIM7 ZNF205 EHD1 NAPRT KIF7 GIPC1 PPP1R12C PPP6R1 NOP53 U2AF2 CCHCR1 ISOC2 GDI1 RAB1B TPD52L2 PAF1 SLC4A2
SF3B4 RAB5C PES1 URM1 PLOD3 CRTC2 ZNF865 ATG4B XAB2 IL17RC EFHD2 EVA1B RPL18 PPP1R14B KLC2 IKBKG TRIR ZNF653 SPSB3 ZYX PTBP1 NDOR1 ADISSP KLF16 ZFTRAF1
TSSC4 MAP1LC3A MRPL28 MXRA8 RPS2P5 KEAP1 RTEL1 TMEM109 TAF6L ZC3H3 TMED9 BABAM1 CHMP4B ERF HACL2 ZBTB45 BAG6 RABL6 OS9 CCDC106 GTF2H4 RNPEP EML3 RPL8 BCAR1
CHTF18 CPSF1 SNRPB SNRPA DNM2 DVL2 SLX9 PSMD3 MAZ SIRT6 CACTIN MIB2 NADK HDAC10 MZT2A ZNF598 TRPC4AP UBTF ZNF358 FLOT1 TRMT1 MRPL38 PPP1R16A PIGQ STRN4
P4HB UBXN6 VARS1 SF1 KCTD17 NPEPL1 VPS51 EEF1D CHLSN CHTF8 EEFSEC ST3GAL4 TPRA1 GNAI2 DPP7 SRSF9 RUSF1 PNKP CLEC11A SLC52A2 THOP1 INTS11 ATP5F1D PNPLA6 ZDHHC8
CAPN15 FLII TAB1 STX5 MBD3 PCBP1 TRAF7 ZNF787 SSBP4 MED24 MLLT1 KLHL17 RFNG MRPL23 MTCH1 CENPB ARPC1B TMEM184B GRN CDKN2A KDELR1 TWF2 MIF TXNDC11 SLC38A10
